Organism: Homo sapiens
Source: DisGeNET, all sources
Class: Disease or Syndrome

Score 0.3 or more (19):
- SYT2 (synaptotagmin 2)
- COL13A1 (collagen type XIII alpha 1 chain)
- SLC18A3 (solute carrier family 18 member A3)
- SNAP25 (synaptosome associated protein 25)
- SLC5A7 (solute carrier family 5 member 7)
- AGRN (agrin)
- CHRNB1 (cholinergic receptor nicotinic beta 1 subunit)
- CHRND (cholinergic receptor nicotinic delta subunit)
- CHRNG (cholinergic receptor nicotinic gamma subunit)
- DPAGT1 (dolichyl-phosphate N-acetylglucosaminephosphotransferase 1)
- GFPT1 (glutamine--fructose-6-phosphate transaminase 1)
- LRP4 (LDL receptor related protein 4)
- MYO9A (myosin IXA)
- SCN4A (sodium voltage-gated channel alpha subunit 4)
- SLC25A1 (solute carrier family 25 member 1)
- VAMP1 (vesicle associated membrane protein 1)
- PREPL (prolyl endopeptidase like)
- ALG2 (ALG2 alpha-1,3/1,6-mannosyltransferase)
- ALG14 (ALG14 UDP-N-acetylglucosaminyltransferase subunit)

Disease: Congenital Myasthenic Syndromes, Presynaptic
UMLS: C0751884
